GO term: dephosphorylation
Species: Gallus gallus
Database: Gene Ontology annotations
Description: The process of removing one or more phosphoric (ester or anhydride) residues from a molecule.
Identifier: GO:0016311
Parent terms: is a phosphate-containing compound metabolic process
Child terms with annotated genes: protein dephosphorylation (4); phosphoanandamide dephosphorylation (1); phospholipid dephosphorylation (40)
Aspect: biological process
Evidence codes: ISS sequence or structural similarity

Genes annotated directly (1):
- DUSP4 (dual specificity phosphatase 4): involved in, ISS

Further genes annotated to more specific terms (45):
- A0A8V0YSP1
- BPNT1 (3'(2'), 5'-bisphosphate nucleotidase 1)
- DUSP29 (dual specificity phosphatase 29)
- EPHX2 (epoxide hydrolase 2)
- FIG4 (FIG4 phosphoinositide 5-phosphatase)
- IMPA1 (inositol monophosphatase 1)
- IMPA2 (inositol monophosphatase 2)
- IMPAD1 (inositol monophosphatase domain containing 1)
- INPP1 (inositol polyphosphate-1-phosphatase)
- INPP5A (inositol polyphosphate-5-phosphatase A)
- INPP5B (inositol polyphosphate-5-phosphatase B)
- INPP5D (inositol polyphosphate-5-phosphatase D)
- INPP5E (inositol polyphosphate-5-phosphatase E)
- INPP5F (inositol polyphosphate-5-phosphatase F)
- INPP5J (inositol polyphosphate-5-phosphatase J)
- INPP5K (inositol polyphosphate-5-phosphatase K)
- INPPL1A (inositol polyphosphate phosphatase like 1A)
- INPPL1B (inositol polyphosphate phosphatase like 1B)
- MTMR1 (myotubularin related protein 1)
- MTMR2 (myotubularin related protein 2)
- MTMR3 (myotubularin related protein 3)
- MTMR4 (myotubularin related protein 4)
- MTMR6 (myotubularin related protein 6)
- MTMR7 (myotubularin related protein 7)
- MTMR8 (myotubularin related protein 8)
- MTMR9LP (myotubularin related protein 9 like pseudogene)
- OCRL (OCRL, inositol polyphosphate-5-phosphatase)
- PIP4P1 (phosphatidylinositol-4,5-bisphosphate 4-phosphatase 1)
- PLPP1 (phospholipid phosphatase 1)
- PLPP2 (phospholipid phosphatase 2)
- PLPP4 (phospholipid phosphatase 4)
- PLPP5 (phospholipid phosphatase 5)
- PLPPR1 (phospholipid phosphatase related 1)
- PLPPR3 (phospholipid phosphatase related 3)
- PLPPR4 (phospholipid phosphatase related 4)
- PLPPR5 (phospholipid phosphatase related 5)
- PTEN (phosphatase and tensin homolog)
- PTPN1 (protein tyrosine phosphatase non-receptor type 1)
- PTPN22 (protein tyrosine phosphatase non-receptor type 22)
- PTPRS (protein tyrosine phosphatase, receptor type S)
- SGPP2 (sphingosine-1-phosphate phosphatase 2)
- STK11 (serine/threonine kinase 11)
- SYNJ1 (synaptojanin 1)
- SYNJ2 (synaptojanin 2)
- TMEM55A (transmembrane protein 55A)
